Organism: Homo sapiens
Source: Harmonizome dataset DISEASES Experimental Gene-Disease Association Evidence Scores
Set type: disease
Association: gene-disease associations by integrating evidence from experimental studies
Measurement: genetic association by data aggregation from genome-wide association and other genetic association studies

Genes (18):
PCSK7, SIK3, TF, TMPRSS6, SRPRB, SLC17A3, H2BC11, HFE, BTN1A1, CARMIL1, SLC17A1, RSPO3, KLHL13, LUZP2, TRIM38, ARSB, GHR, SCGN

Set: iron metabolism disease
